Organism: Homo sapiens
Source: Enrichr library GeDiPNet 2023
Set type: genes associated with a disease
Resource: http://gedipnet.bicnirrh.res.in/

Genes (19):
ADAMTS2, ATP7A, COL1A1, COL1A2, COL2A1, COMP, CREBBP, DVL1, DVL3, EP300, EXT1, FZD2, INPP5K, SIL1, SLC2A10, TRPS1, TRPV4, UFSP2, WNT5A

Gene list: Avascular Necrosis Of The Capital Femoral Epiphysis
